vegetative growth: absent (ornithine)
Saccharomyces cerevisiae S288C, Saccharomyces Genome Database phenotype annotations

Parent terms: is a vegetative growth: absent

Genes whose perturbation gives this phenotype (1):
- ARG80 (Arg80p): null, classical genetics, ornithine as sole nitrogen source PMID:12138185
